Erf (Ets2 repressor factor)
Mus musculus, TFLink, small-scale evidence

Targets (1):
- Utrn (utrophin): inferred by curator [TRRUST]; PMID 29087512, 17507653; inferred by curator [TRRUST]; PMID 29087512, 17507653
